Relations of Homo sapiens BSG in curated interaction databases, through Pathway Commons

BSG interacts with ABCC1 (BioGRID) [PMID 34709727]; ABCD1 (IntAct/BioGRID) [PMID 26186194, 28514442, 33961781]; ABLIM1 (BioGRID) [PMID 34709727]; ACAD10 (IntAct/BioGRID) [PMID 26186194, 28514442, 33961781]; ACE2 (BioGRID) [PMID 34709727, 36584595]; ACSF2 (BioGRID) [PMID 33961781]; ACSL3 (BioGRID) [PMID 34709727]; ACTN1 (BioGRID) [PMID 34709727]; ACTN4 (BioGRID) [PMID 34709727]; ACTR3 (BioGRID) [PMID 34709727]; ADRB2 (IntAct/BioGRID) [PMID 28298427]; AFG3L2 (BioGRID) [PMID 34709727]; AGPAT5 (BioGRID) [PMID 26186194, 33961781]; AGPS (BioGRID) [PMID 34709727]; AHNAK2 (BioGRID) [PMID 34709727]; AIF1L (BioGRID) [PMID 34709727]; ALDH7A1 (BioGRID) [PMID 34709727]; ALG1 (BioGRID) [PMID 34709727]; ANK2 (IntAct) [PMID 26496610]; ANKRD55 (BioGRID) [PMID 31620119]; ANPEP (BioGRID) [PMID 34709727]; AP2A1 (BioGRID) [PMID 34709727]; AP2A2 (BioGRID) [PMID 34709727]; AP2B1 (BioGRID) [PMID 34709727]; AP2S1 (BioGRID) [PMID 34709727].
BSG interacts with APEX1 (BioGRID) [PMID 34709727]; API5 (BioGRID) [PMID 34709727]; APOL2 (IntAct/BioGRID) [PMID 26496610]; APP (IntAct) [PMID 29423001]; APPL1 (BioGRID) [PMID 34709727]; AQP6 (IntAct/BioGRID) [PMID 32296183]; ARF3 (BioGRID) [PMID 28117675]; ARF4 (BioGRID) [PMID 28117675]; ARF6 (BioGRID) [PMID 34079125]; ARFGEF1 (BioGRID) [PMID 33961781]; ARFGEF2 (BioGRID) [PMID 33961781]; ARHGAP1 (BioGRID) [PMID 34709727]; ARL8A (BioGRID) [PMID 33961781]; ARMC5 (BioGRID) [PMID 35687106]; ARMC8 (BioGRID) [PMID 29911972]; ASB1 (BioGRID) [PMID 24337577]; ASB5 (BioGRID) [PMID 24337577]; ATAD1 (BioGRID) [PMID 34709727]; ATF1 (BioGRID) [PMID 34709727]; ATF2 (IntAct/BioGRID) [PMID 22304920]; ATM (IntAct/BioGRID) [PMID 26186194, 28514442, 33961781]; ATP1B3 (BioGRID) [PMID 34709727]; ATP2A1 (BioGRID) [PMID 31536960, 34079125]; ATP2A2 (BioGRID) [PMID 31536960]; ATP2B1 (BioGRID) [PMID 33961781, 35271311].
BSG interacts with ATP2B2 (BioGRID) [PMID 33961781]; ATP2B3 (BioGRID) [PMID 33961781]; ATP2B4 (IntAct/BioGRID) [PMID 26186194, 28514442, 33961781, 34709727]; ATP4A (BioGRID) [PMID 17255364]; ATP5ME (BioGRID) [PMID 34709727]; ATR (IntAct/BioGRID) [PMID 26186194, 28514442, 33961781]; ATXN10 (IntAct/BioGRID) [PMID 17353931]; AURKB (BioGRID) [PMID 31586073]; B3GAT1 (BioGRID) [PMID 34079125]; BCAP31 (BioGRID) [PMID 34709727]; BCAR1 (IntAct) [PMID 28007913]; BCKDK (BioGRID) [PMID 33961781]; BCL2L13 (BioGRID) [PMID 31536960]; BET1 (IntAct/BioGRID) [PMID 29568061]; BIRC3 (BioGRID) [PMID 30948266]; BRD7 (BioGRID) [PMID 30940648]; BRI3BP (BioGRID) [PMID 33961781]; BTAF1 (IntAct/BioGRID) [PMID 26186194, 28514442, 33961781]; BYSL (BioGRID) [PMID 34709727]; BZW1 (BioGRID) [PMID 34709727]; C11orf52 (BioGRID) [PMID 34079125]; C19orf25 (IntAct/BioGRID) [PMID 26186194, 28514442, 33961781]; C3orf33 (IntAct/BioGRID) [PMID 26186194, 28514442, 33961781]; CACNA1C (IntAct/BioGRID) [PMID 21653829]; CALM1 (BioGRID) [PMID 35271311].
BSG interacts with CALM2 (BioGRID) [PMID 35271311]; CALM3 (BioGRID) [PMID 35271311]; CALU (BioGRID) [PMID 34709727]; CAND1 (IntAct/BioGRID) [PMID 21145461]; CAND2 (IntAct/BioGRID) [PMID 26186194, 28514442]; CANX (IntAct/BioGRID) [PMID 29568061, 31536960, 35271311]; CAPZB (BioGRID) [PMID 35271311]; CAV1 (BioGRID/HPRD) [PMID 15201341, 34079125]; CBX5 (BioGRID) [PMID 34709727]; CCDC47 (BioGRID) [PMID 34709727]; CCR4 (IntAct/BioGRID) [PMID 28298427]; CD44 (BioGRID) [PMID 19176383]; CD81 (IntAct) [PMID 32900848]; CDC42 (BioGRID) [PMID 31871319, 34709727]; CDC45 (BioGRID) [PMID 33961781]; CDH1 (BioGRID) [PMID 25468996]; CDK5RAP3 (BioGRID) [PMID 34709727]; CDK7 (BioGRID) [PMID 36042349]; CDYL (IntAct/BioGRID) [PMID 28514442]; CFTR (IntAct/BioGRID) [PMID 26618866, 29924966, 36012204]; CHMP4C (BioGRID) [PMID 31586073]; CHRM3 (IntAct/BioGRID) [PMID 28298427]; CLASP1 (IntAct/BioGRID) [PMID 28514442, 33961781]; CLEC4E (BioGRID) [PMID 34709727]; CLGN (BioGRID) [PMID 34709727].
BSG interacts with CLIC4 (BioGRID) [PMID 34709727]; CLPP (BioGRID) [PMID 32628020]; CLTC (BioGRID) [PMID 34709727]; CLUAP1 (BioGRID) [PMID 29615496]; CMPK1 (BioGRID) [PMID 34709727]; CNP (BioGRID) [PMID 34709727]; COG1 (IntAct/BioGRID) [PMID 26186194, 28514442, 33961781]; COG2 (IntAct/BioGRID) [PMID 26186194, 28514442, 33961781]; COG3 (IntAct/BioGRID) [PMID 26186194, 28514442, 33961781]; COG4 (BioGRID) [PMID 26186194]; COG5 (IntAct/BioGRID) [PMID 26186194, 28514442, 33961781]; COG6 (BioGRID) [PMID 33961781]; COG7 (IntAct/BioGRID) [PMID 26186194, 28514442, 33961781]; COG8 (IntAct/BioGRID) [PMID 26186194, 28514442, 33961781]; COMMD3 (BioGRID) [PMID 26186194]; COX8A (BioGRID) [PMID 34079125]; CPD (BioGRID) [PMID 34709727]; CPNE8 (BioGRID) [PMID 34709727]; CRBN (BioGRID) [PMID 27294876]; CSE1L (BioGRID) [PMID 34709727]; CSNK1G1 (IntAct/BioGRID) [PMID 32707033]; CSRP2 (BioGRID) [PMID 34709727]; CTBP1 (IntAct/BioGRID) [PMID 31041561, 34709727]; CTDSP2 (IntAct/BioGRID) [PMID 27880917]; CTSL (BioGRID) [PMID 34709727].
BSG interacts with CUL3 (IntAct/BioGRID) [PMID 21145461]; CYB5B (BioGRID) [PMID 31536960]; CYLD (BioGRID) [PMID 27591049]; CYP24A1 (BioGRID) [PMID 33961781]; DDC (BioGRID) [PMID 26186194, 33961781]; DDOST (BioGRID) [PMID 34709727]; DDRGK1 (BioGRID) [PMID 32807901, 34709727]; DDX23 (IntAct/BioGRID) [PMID 26186194, 28514442, 33961781]; DECR2 (BioGRID) [PMID 33961781]; DEK (BioGRID) [PMID 34709727]; DHRS4 (BioGRID) [PMID 34709727]; DHRS7B (BioGRID) [PMID 34709727]; DIRAS3 (BioGRID) [PMID 34079125]; DNAAF5 (IntAct/BioGRID) [PMID 26186194, 28514442, 33961781, 34709727]; DNAJA3 (BioGRID) [PMID 34709727]; DNAJB11 (BioGRID) [PMID 34709727]; DNAJC5 (BioGRID) [PMID 33957083]; DNAJC5B (BioGRID) [PMID 33957083]; DNM1 (BioGRID) [PMID 33961781]; DNM2 (BioGRID) [PMID 33961781]; DNM3 (IntAct/BioGRID) [PMID 26186194, 28514442, 33961781]; DNMT1 (BioGRID) [PMID 34709727]; DOCK5 (BioGRID) [PMID 33961781]; DOCK8 (IntAct/BioGRID) [PMID 32203420]; DPM1 (BioGRID) [PMID 33961781].
BSG interacts with DPP4 (BioGRID) [PMID 34709727]; DSTN (BioGRID) [PMID 34709727]; DSTYK (IntAct/BioGRID) [PMID 28514442, 33961781]; DYNC2LI1 (BioGRID) [PMID 26186194]; DYNLT1 (BioGRID) [PMID 34709727]; EARS2 (IntAct/BioGRID) [PMID 26186194, 28514442, 33961781]; ECPAS (IntAct/BioGRID) [PMID 26186194, 28514442, 33961781, 34709727]; EDC4 (IntAct/BioGRID) [PMID 26186194, 28514442, 33961781]; EGLN3 (BioGRID) [PMID 26972000]; EIF4A1 (BioGRID) [PMID 34709727]; ELAC2 (BioGRID) [PMID 34709727]; EMC1 (BioGRID) [PMID 34709727]; EMG1 (HPRD) [PMID 16189514]; EPHA5 (IntAct/BioGRID) [PMID 35384245]; ERGIC1 (BioGRID) [PMID 34079125]; ERLIN2 (BioGRID) [PMID 34709727]; EWSR1 (BioGRID) [PMID 24999758]; EXOC1 (BioGRID) [PMID 26186194]; EXOC2 (IntAct/BioGRID) [PMID 26186194, 28514442, 33961781]; EXOC3 (IntAct/BioGRID) [PMID 26186194, 28514442, 33961781]; EXOC4 (IntAct/BioGRID) [PMID 26186194, 28514442, 33961781]; EZR (BioGRID) [PMID 34079125]; F2RL1 (IntAct/BioGRID) [PMID 28298427]; FAM118B (IntAct/BioGRID) [PMID 26186194, 28514442, 33961781]; FAM162A (BioGRID) [PMID 26186194, 34709727].
BSG interacts with FANCA (BioGRID) [PMID 26186194]; FANCD2 (BioGRID) [PMID 33961781]; FARP2 (BioGRID) [PMID 35831314]; FASTKD1 (IntAct/BioGRID) [PMID 26186194, 28514442, 33961781]; FASTKD3 (IntAct/BioGRID) [PMID 26186194, 28514442, 33961781]; FASTKD5 (BioGRID) [PMID 33961781]; FBXL12 (BioGRID) [PMID 33961781]; FBXO22 (BioGRID) [PMID 28117675]; FBXO6 (BioGRID) [PMID 22268729, 35043518]; FECH (BioGRID) [PMID 34709727]; FKBP8 (BioGRID) [PMID 34709727]; FLNA (BioGRID) [PMID 23463506]; FLOT2 (BioGRID) [PMID 34709727]; FNDC3A (BioGRID) [PMID 34709727]; FSCN1 (BioGRID) [PMID 31298480]; FUBP3 (BioGRID) [PMID 34709727]; FURIN (BioGRID) [PMID 34709727]; FUS (BioGRID) [PMID 34709727]; GARS1 (BioGRID) [PMID 34709727]; GBF1 (BioGRID) [PMID 33961781]; GCC2 (BioGRID) [PMID 34709727]; GCFC2 (IntAct/BioGRID) [PMID 26186194, 28514442, 33961781]; GCN1 (IntAct/BioGRID) [PMID 26186194, 28514442, 33961781]; GDI2 (BioGRID) [PMID 34709727]; GJA1 (BioGRID) [PMID 34079125].
BSG interacts with GJD3 (BioGRID) [PMID 34079125]; GK (BioGRID) [PMID 34709727]; GLO1 (BioGRID) [PMID 34709727]; GNAI1 (BioGRID) [PMID 34709727]; GNAI2 (BioGRID) [PMID 34709727]; GNAI3 (BioGRID) [PMID 34709727]; GNAS (BioGRID) [PMID 34709727]; GNB1 (BioGRID) [PMID 34709727]; GNG12 (BioGRID) [PMID 34709727]; GNL3L (BioGRID) [PMID 26186194]; GNPAT (IntAct/BioGRID) [PMID 26186194, 28514442, 33961781, 34709727]; GOLGA2 (BioGRID) [PMID 34709727]; GOLGB1 (BioGRID) [PMID 34709727]; GPC1 (BioGRID) [PMID 27576135]; GPD1L (IntAct/BioGRID) [PMID 26186194, 28514442, 33961781]; GPRIN3 (BioGRID) [PMID 34709727]; GRK6 (IntAct/BioGRID) [PMID 32707033]; HAPSTR1 (BioGRID) [PMID 35776542]; HDAC2 (BioGRID) [PMID 30737378]; HDAC4 (BioGRID) [PMID 27684187]; HEATR1 (BioGRID) [PMID 33961781]; HEATR6 (IntAct/BioGRID) [PMID 26186194, 28514442, 33961781]; HEBP1 (BioGRID) [PMID 34709727]; HGS (BioGRID) [PMID 19019082]; HKDC1 (BioGRID) [PMID 33961781].
BSG interacts with HM13 (BioGRID) [PMID 34709727]; HOOK1 (IntAct) [PMID 29423001]; HPRT1 (BioGRID) [PMID 34709727]; HRAS (IntAct/BioGRID) [PMID 30194290, 30442766, 30639242]; HSD17B10 (IntAct/BioGRID) [PMID 29128334]; HSD17B12 (BioGRID) [PMID 34709727]; HSD3B7 (BioGRID) [PMID 34079125]; HSP90AA1 (BioGRID) [PMID 28117675, 35043518]; HSP90AB1 (BioGRID) [PMID 28117675, 35043518]; HSP90B1 (BioGRID) [PMID 35831314]; HSPA12A (IntAct/BioGRID) [PMID 26186194, 28514442]; HSPA12B (BioGRID) [PMID 26186194, 33961781]; HSPA5 (BioGRID) [PMID 28117675, 35831314]; HSPA8 (BioGRID) [PMID 28117675]; ILVBL (BioGRID) [PMID 34709727]; INF2 (BioGRID) [PMID 34709727]; INTS1 (BioGRID) [PMID 33961781]; INTS12 (BioGRID) [PMID 26186194]; INTS5 (IntAct/BioGRID) [PMID 26186194, 28514442, 33961781]; IPO11 (IntAct/BioGRID) [PMID 26186194, 28514442, 33961781]; IPO5 (BioGRID) [PMID 34709727]; IPO7 (BioGRID) [PMID 34709727]; IPO8 (IntAct/BioGRID) [PMID 26186194, 28514442]; IQCB1 (IntAct/BioGRID) [PMID 26186194, 28514442, 33961781]; ITGA3 (HPRD) [PMID 9360995].
BSG interacts with ITGA6 (HPRD) [PMID 9360995]; ITGB1 (HPRD) [PMID 9360995]; ITGB3 (IntAct) [PMID 17127621]; ITPR3 (BioGRID) [PMID 34709727]; KARS1 (BioGRID) [PMID 34709727]; KCNJ2 (IntAct) [PMID 32541000]; KCNK3 (IntAct) [PMID 36012204]; KNTC1 (IntAct/BioGRID) [PMID 26186194, 28514442, 33961781]; KPNA5 (IntAct) [PMID 25158218]; KRAS (IntAct/BioGRID) [PMID 30194290, 30442766, 30639242, 34079125]; KRT8 (BioGRID) [PMID 28117675]; LAMP1 (IntAct/BioGRID) [PMID 29568061, 34079125]; LAMP2 (BioGRID) [PMID 34079125]; LAMP3 (BioGRID) [PMID 34079125]; LAMTOR1 (BioGRID) [PMID 34079125]; LANCL1 (BioGRID) [PMID 34709727]; LARS2 (IntAct/BioGRID) [PMID 26186194, 28514442, 33961781]; LGALS3 (BioGRID) [PMID 24755837]; LGALS9 (BioGRID) [PMID 31995728]; LMAN1 (BioGRID) [PMID 34079125]; LMBR1L (BioGRID) [PMID 31073040]; LONP1 (BioGRID) [PMID 34709727]; LPCAT2 (BioGRID) [PMID 33961781]; LYN (BioGRID) [PMID 34079125]; MAD2L1 (IntAct/BioGRID) [PMID 26496610].
BSG interacts with MAN1A2 (BioGRID) [PMID 34709727]; MAP1B (BioGRID) [PMID 35777956]; MAP2K7 (IntAct/BioGRID) [PMID 26186194, 28514442]; MAP3K7 (IntAct/BioGRID) [PMID 32707033]; MAPRE1 (BioGRID) [PMID 35271311]; MAPT (IntAct) [PMID 35063084]; MARCKS (BioGRID) [PMID 34079125]; MARCKSL1 (BioGRID) [PMID 34709727]; MAX (BIND) [PMID 12808131]; MB21D2 (BioGRID) [PMID 34709727]; MDN1 (IntAct/BioGRID) [PMID 26186194, 28514442, 33961781]; METAP2 (BioGRID) [PMID 26186194]; METTL15 (IntAct/BioGRID) [PMID 26186194, 28514442, 33961781]; MGST3 (IntAct/BioGRID) [PMID 29568061]; MICOS13 (BioGRID) [PMID 34709727]; MKRN2 (BioGRID) [PMID 32460013]; MMP1 (BioGRID/HPRD) [PMID 10706100]; MMS19 (BioGRID) [PMID 34709727]; MOB2 (BioGRID) [PMID 37536630]; MOB3C (BioGRID) [PMID 37536630]; MON2 (BioGRID) [PMID 34709727]; MPP1 (BioGRID) [PMID 34709727]; MPRIP (BioGRID) [PMID 34709727]; MRPS6 (BioGRID) [PMID 34709727]; MTOR (IntAct/BioGRID) [PMID 26186194, 28514442, 33961781].
BSG interacts with MTX1 (BioGRID) [PMID 26186194, 34709727]; MYBBP1A (BioGRID) [PMID 26186194]; MYC (IntAct/BioGRID) [PMID 35013218, 35140242]; MYH9 (BioGRID) [PMID 28117675]; MYL6 (BioGRID) [PMID 28117675]; MYO1B (BioGRID) [PMID 34709727]; MYO1C (BioGRID) [PMID 34709727]; NAPA (BioGRID) [PMID 34709727]; NBEAL2 (BioGRID) [PMID 33961781]; NCAPD2 (BioGRID) [PMID 34709727]; NCAPG2 (BioGRID) [PMID 33961781]; NCLN (BioGRID) [PMID 34709727]; NCOA5 (BioGRID) [PMID 34709727]; NCSTN (IntAct/BioGRID) [PMID 15890777, 26496610]; NDUFA10 (BioGRID) [PMID 34709727]; NDUFA12 (BioGRID) [PMID 34709727]; NDUFA2 (BioGRID) [PMID 34709727]; NDUFA4 (BioGRID) [PMID 34709727]; NDUFA6 (BioGRID) [PMID 34709727]; NDUFA7 (BioGRID) [PMID 34709727]; NDUFA9 (BioGRID) [PMID 34709727]; NDUFAF2 (BioGRID) [PMID 34709727]; NDUFS7 (BioGRID) [PMID 34709727]; NFKB1 (IntAct) [PMID 25609649]; NFXL1 (BioGRID) [PMID 33961781].
BSG interacts with NIP7 (BioGRID) [PMID 34709727]; NLRX1 (IntAct/BioGRID) [PMID 26186194, 28514442, 33961781]; NME3 (BioGRID) [PMID 34709727]; NMRAL1 (BioGRID) [PMID 31796584]; NNT (BioGRID) [PMID 34709727]; NOP56 (BioGRID) [PMID 26186194]; NOP9 (BioGRID) [PMID 26186194]; NPC1 (BioGRID) [PMID 33144569]; NPTN (BioGRID) [PMID 31536960]; NR2F1 (BioGRID) [PMID 33961781]; NR3C1 (BioGRID) [PMID 35124280]; NRAS (IntAct/BioGRID) [PMID 30194290, 30442766, 30639242]; NRP1 (BioGRID) [PMID 34709727]; NTRK1 (BioGRID) [PMID 25921289]; NTRK3 (IntAct/BioGRID) [PMID 35384245]; NUBPL (BioGRID) [PMID 33961781]; NUDCD2 (BioGRID) [PMID 32665550]; NUMBL (BIND) [PMID 15688292]; NUP35 (BioGRID) [PMID 34709727]; NUP93 (BioGRID) [PMID 34709727]; OAT (BioGRID) [PMID 34709727]; OCLN (BioGRID) [PMID 34079125]; OGDH (BioGRID) [PMID 34709727]; OGT (BioGRID) [PMID 32994395]; OS9 (BioGRID) [PMID 23097496].
BSG interacts with OTUB1 (IntAct/BioGRID) [PMID 26752685]; OXA1L (BioGRID) [PMID 34709727]; OXCT1 (BioGRID) [PMID 34709727]; P2RY6 (IntAct/BioGRID) [PMID 30833792]; P4HA1 (BioGRID) [PMID 31536960]; PABPN1 (BioGRID) [PMID 34709727]; PAK6 (IntAct/BioGRID) [PMID 32707033]; PARK7 (BioGRID) [PMID 34709727]; PARL (IntAct/BioGRID) [PMID 26186194, 28514442, 33961781]; PCK1 (BioGRID) [PMID 21726808]; PDCD6IP (BioGRID) [PMID 34709727]; PDHA1 (BioGRID) [PMID 34709727]; PDHB (BioGRID) [PMID 34709727]; PDIA4 (BioGRID) [PMID 34709727]; PDLIM7 (IntAct/BioGRID) [PMID 16189514]; PDS5A (IntAct/BioGRID) [PMID 26186194, 28514442, 33961781]; PDS5B (IntAct/BioGRID) [PMID 26186194, 28514442, 33961781]; PEBP1 (BioGRID) [PMID 34709727]; PFKL (BioGRID) [PMID 34709727]; PFKP (BioGRID) [PMID 34709727]; PGD (BioGRID) [PMID 34709727]; PGRMC1 (BioGRID) [PMID 34709727]; PHB1 (BioGRID) [PMID 27025967]; PISD (BioGRID) [PMID 33961781]; PITPNB (BioGRID) [PMID 34709727].
BSG interacts with PLD2 (BioGRID) [PMID 33961781]; PMAIP1 (BioGRID) [PMID 32913203]; POLDIP3 (BioGRID) [PMID 34709727]; POMK (IntAct/BioGRID) [PMID 32707033]; PPA1 (BioGRID) [PMID 34709727]; PPIA (BIND/IntAct/BioGRID/HPRD) [PMID 11353871, 11943775, 15688292, 34709727]; PPIL2 (BioGRID/HPRD) [PMID 15946952]; PPP1R9B (BioGRID) [PMID 34709727]; PPP2R1B (HPRD) [PMID 17540176]; PPT1 (BioGRID) [PMID 34709727]; PRDX5 (BioGRID) [PMID 34709727]; PREB (BioGRID) [PMID 34709727]; PRKCSH (BioGRID) [PMID 34709727]; PRKCZ (IntAct/BioGRID) [PMID 32707033]; PRKN (BioGRID) [PMID 35256949, 35509820]; PRPF6 (IntAct/BioGRID) [PMID 26186194, 28514442, 33961781]; PRPF8 (IntAct/BioGRID) [PMID 26186194, 28514442, 33961781]; PSAT1 (BioGRID) [PMID 34709727]; PSENEN (IntAct) [PMID 15890777]; PTGES3 (BioGRID) [PMID 34709727]; PTPMT1 (BioGRID) [PMID 26186194]; PUS1 (BioGRID) [PMID 34709727]; PYHIN1 (BioGRID) [PMID 28077445]; RAB10 (BioGRID) [PMID 34709727]; RAB11A (BioGRID) [PMID 34079125, 34709727].
BSG interacts with RAB11FIP5 (BioGRID) [PMID 34709727]; RAB14 (BioGRID) [PMID 34709727]; RAB18 (BioGRID) [PMID 34709727]; RAB1A (BioGRID) [PMID 28117675]; RAB1B (BioGRID) [PMID 34709727]; RAB2A (BioGRID) [PMID 34079125, 34709727]; RAB35 (BioGRID) [PMID 34079125, 34709727]; RAB3B (BioGRID) [PMID 34079125]; RAB5A (BioGRID) [PMID 34079125]; RAB5C (BioGRID) [PMID 34079125, 34709727]; RAB6A (BioGRID) [PMID 34709727]; RAB7A (BioGRID) [PMID 28117675, 34709727]; RAB8A (BioGRID) [PMID 34709727]; RAB9A (BioGRID) [PMID 34079125, 34709727]; RAC1 (BioGRID) [PMID 31871319]; RAC2 (BioGRID) [PMID 31871319]; RAC3 (BioGRID) [PMID 31871319]; RAD51C (BioGRID) [PMID 26186194]; RAE1 (BioGRID) [PMID 34709727]; RANBP3 (IntAct/BioGRID) [PMID 17353931]; RAP1A (BioGRID) [PMID 34709727]; RARS2 (BioGRID) [PMID 33961781]; RBM4 (BioGRID) [PMID 34709727]; RCN1 (BioGRID) [PMID 34709727]; RDH11 (BioGRID) [PMID 34709727].
BSG interacts with RFXANK (IntAct/BioGRID) [PMID 17353931]; RHOA (BioGRID) [PMID 31871319, 34709727]; RHOB (BioGRID) [PMID 31871319, 34079125]; RHOBTB3 (BioGRID) [PMID 33961781]; RHOC (BioGRID) [PMID 31871319]; RHOD (BioGRID) [PMID 31871319]; RHOF (BioGRID) [PMID 31871319]; RHOG (BioGRID) [PMID 31871319]; RHOH (BioGRID) [PMID 31871319]; RHOJ (BioGRID) [PMID 31871319]; RHOQ (BioGRID) [PMID 31871319]; RHOT1 (BioGRID) [PMID 34709727]; RHOU (BioGRID) [PMID 31871319]; RHOV (BioGRID) [PMID 31871319]; RIF1 (IntAct/BioGRID) [PMID 28514442, 33961781]; RIGI (BioGRID) [PMID 32513696]; RING1 (BioGRID) [PMID 28832687]; RINT1 (IntAct/BioGRID) [PMID 26186194, 28514442, 33961781]; RMDN3 (BioGRID) [PMID 34709727]; RNASEL (IntAct/BioGRID) [PMID 32707033]; RND1 (BioGRID) [PMID 31871319]; RND2 (BioGRID) [PMID 31871319]; RND3 (BioGRID) [PMID 31871319]; RNF213 (BioGRID) [PMID 33961781]; RNF4 (BioGRID) [PMID 29180619].
BSG interacts with RPN1 (BioGRID) [PMID 34709727]; RPN2 (BioGRID) [PMID 34709727]; RRM2B (BioGRID) [PMID 34709727]; RSAD1 (BioGRID) [PMID 26186194]; RTN4 (BioGRID) [PMID 34709727]; RUFY1 (BioGRID) [PMID 36282215]; SACM1L (BioGRID) [PMID 34709727]; SAE1 (BioGRID) [PMID 34709727]; SAFB (BioGRID) [PMID 34709727]; SAFB2 (BioGRID) [PMID 34709727]; SAMD1 (IntAct/BioGRID) [PMID 26186194, 28514442, 33961781]; SCAMP3 (BioGRID) [PMID 34709727]; SCARB2 (IntAct/BioGRID) [PMID 30833792]; SEC22B (BioGRID) [PMID 34709727]; SEC61A1 (BioGRID) [PMID 34709727]; SEC61B (BioGRID) [PMID 34079125]; SEC62 (BioGRID) [PMID 34079125]; SEL1L (BioGRID) [PMID 23097496]; SFXN1 (BioGRID) [PMID 34709727]; SFXN2 (BioGRID) [PMID 33961781]; SFXN3 (BioGRID) [PMID 33961781]; SFXN4 (BioGRID) [PMID 34709727]; SGPL1 (BioGRID) [PMID 33961781]; SH3BGRL3 (BioGRID) [PMID 34709727]; SKIC2 (BioGRID) [PMID 33961781].
BSG interacts with SKIC3 (BioGRID) [PMID 33961781]; SLC16A1 (BioGRID/HPRD) [PMID 10921872, 14607782, 23097496, 27294876, 35271311]; SLC16A11 (IntAct) [PMID 28666119]; SLC16A13 (IntAct/BioGRID) [PMID 32296183]; SLC16A3 (HPRD) [PMID 10921872]; SLC16A4 (BioGRID) [PMID 10921872]; SLC25A10 (BioGRID) [PMID 34709727]; SLC25A11 (BioGRID) [PMID 34709727]; SLC25A13 (BioGRID) [PMID 34709727]; SLC25A22 (BioGRID) [PMID 33961781, 34709727]; SLC25A24 (IntAct/BioGRID) [PMID 26186194, 28514442]; SLC25A25 (BioGRID) [PMID 33961781]; SLC25A29 (BioGRID) [PMID 33961781]; SLC25A30 (BioGRID) [PMID 26186194]; SLC25A40 (BioGRID) [PMID 33961781]; SLC25A5 (BioGRID) [PMID 33961781]; SLC25A6 (BioGRID) [PMID 33961781]; SLC27A2 (BioGRID) [PMID 34709727]; SLC2A4 (BioGRID/HPRD) [PMID 16396496]; SLC35E1 (BioGRID) [PMID 33961781]; SLC3A2 (BioGRID) [PMID 26344197, 34709727]; SLC7A5 (BioGRID) [PMID 34709727]; SLFN5 (BioGRID) [PMID 33961781]; SNTB1 (BioGRID) [PMID 34709727]; SNX3 (BioGRID) [PMID 34709727].
BSG interacts with SOAT1 (IntAct/BioGRID) [PMID 29128334]; SOCS1 (BioGRID) [PMID 29991678]; SORD (BioGRID) [PMID 34709727]; SPG7 (BioGRID) [PMID 33961781]; SPRTN (BioGRID) [PMID 33567341]; SPTB (BioGRID) [PMID 34709727]; SPTBN4 (BioGRID) [PMID 34709727]; SPTLC1 (BioGRID) [PMID 34709727]; SRM (BioGRID) [PMID 34709727]; SRSF9 (BioGRID) [PMID 34709727]; SSRP1 (BioGRID) [PMID 34709727]; STAM (BioGRID) [PMID 34709727]; STAM2 (BioGRID) [PMID 34709727]; STEAP3 (IntAct/BioGRID) [PMID 26186194, 28514442, 33961781, 34709727]; STK32C (IntAct/BioGRID) [PMID 32707033]; STK33 (IntAct/BioGRID) [PMID 32707033]; STOML2 (BioGRID) [PMID 34709727]; STUB1 (BioGRID) [PMID 34709727]; STX4 (BioGRID) [PMID 34079125]; STX6 (BioGRID) [PMID 34079125]; STX7 (BioGRID) [PMID 34079125, 34709727]; STYK1 (IntAct/BioGRID) [PMID 32707033]; SUGCT (IntAct/BioGRID) [PMID 28514442, 33961781]; SYMPK (IntAct/BioGRID) [PMID 26186194, 28514442, 33961781]; SYVN1 (BioGRID) [PMID 23097496].
BSG interacts with TACC1 (BioGRID) [PMID 34709727]; TARBP1 (IntAct/BioGRID) [PMID 26186194, 28514442, 33961781]; TBCD (IntAct/BioGRID) [PMID 26186194, 28514442, 33961781]; TBL3 (BioGRID) [PMID 34709727]; TBRG4 (IntAct/BioGRID) [PMID 26186194, 28514442, 33961781]; TELO2 (IntAct/BioGRID) [PMID 26186194, 28514442, 33961781, 34709727]; TEX101 (IntAct/BioGRID) [PMID 30097533]; TFRC (BioGRID) [PMID 31536960]; TGOLN2 (IntAct/BioGRID) [PMID 29568061, 35696571]; TIFAB (IntAct) [PMID 32101751]; TM9SF3 (BioGRID) [PMID 34709727]; TMED7 (BioGRID) [PMID 34709727]; TMED9 (BioGRID) [PMID 34709727]; TMPRSS11B (BioGRID) [PMID 34709727]; TMPRSS4 (BioGRID) [PMID 34709727]; TMX1 (BioGRID) [PMID 34709727]; TNFAIP2 (BioGRID) [PMID 33961781]; TNPO2 (BioGRID) [PMID 33961781]; TNPO3 (BioGRID) [PMID 33961781]; TOMM22 (BioGRID) [PMID 34709727]; TOMM5 (BioGRID) [PMID 34709727]; TPP1 (BioGRID) [PMID 34709727]; TRAF6 (BioGRID) [PMID 26769849]; TRIM25 (BioGRID) [PMID 29117863]; TRIM31 (BioGRID) [PMID 34650049].
BSG interacts with TRIM67 (BioGRID) [PMID 36215168]; TRIP11 (BioGRID) [PMID 34709727]; TRIP13 (BioGRID) [PMID 34709727]; TSPYL1 (BioGRID) [PMID 33961781]; TTC28 (IntAct/BioGRID) [PMID 26186194, 28514442, 33961781]; TTI2 (IntAct/BioGRID) [PMID 26186194, 28514442, 33961781]; TUBA1A (BioGRID) [PMID 28117675, 33961781]; TUBA1B (BioGRID) [PMID 28117675]; TUBA1C (IntAct/BioGRID) [PMID 26496610, 28117675]; TUBA3C (BioGRID) [PMID 28117675]; TUBA3D (BioGRID) [PMID 28117675]; TUBA3E (BioGRID) [PMID 28117675]; TUBA4A (BioGRID) [PMID 28117675, 33961781]; TUBA4B (BioGRID) [PMID 28117675]; TUBA8 (BioGRID) [PMID 28117675]; TUBB (BioGRID) [PMID 33961781]; TUBB2A (BioGRID) [PMID 33961781]; TUBB3 (BioGRID) [PMID 33961781]; TUBB4A (BioGRID) [PMID 33961781]; TUBB4B (IntAct/BioGRID) [PMID 20360068, 33961781]; TUBB8 (BioGRID) [PMID 33961781]; TYRO3 (IntAct/BioGRID) [PMID 35384245]; U2AF1 (BioGRID) [PMID 34709727]; UBC (BioGRID) [PMID 28190767]; UBE2A (IntAct) [PMID 19549727].
BSG interacts with UBE2G2 (BioGRID) [PMID 34709727]; UBE2J1 (BioGRID) [PMID 34709727]; UBE2M (BioGRID) [PMID 28581483]; UBQLN2 (BioGRID) [PMID 30442662]; UFL1 (IntAct/BioGRID) [PMID 26186194, 28514442, 32807901, 33961781]; UQCRFS1 (BioGRID) [PMID 34709727]; UQCRQ (BioGRID) [PMID 34709727]; USP11 (BioGRID) [PMID 36490346]; USP14 (BioGRID) [PMID 30425250]; USP50 (IntAct/BioGRID) [PMID 19615732]; USP7 (BioGRID) [PMID 34709727]; UTP20 (IntAct/BioGRID) [PMID 26186194, 28514442, 33961781]; VAC14 (BioGRID) [PMID 26186194]; VCP (BioGRID) [PMID 23383273]; VDAC1 (IntAct/BioGRID) [PMID 29128334, 31536960, 34709727]; VDAC3 (BioGRID) [PMID 34709727]; VEZT (BioGRID) [PMID 34709727]; VHL (BioGRID) [PMID 21942715]; VIRMA (BioGRID) [PMID 29507755]; VMP1 (IntAct/BioGRID) [PMID 30833792]; VPS35L (IntAct/BioGRID) [PMID 26186194, 28514442, 33961781]; VPS50 (IntAct/BioGRID) [PMID 26186194, 28514442, 33961781]; VPS51 (IntAct/BioGRID) [PMID 26186194, 28514442, 33961781]; VPS52 (IntAct/BioGRID) [PMID 26186194, 28514442, 33961781]; VPS53 (IntAct/BioGRID) [PMID 26186194, 28514442, 33961781].
BSG interacts with WDFY3 (BioGRID) [PMID 33961781]; WDR1 (BioGRID) [PMID 34709727]; WDR41 (BioGRID) [PMID 34709727]; WWOX (BioGRID) [PMID 30619736]; XPO4 (IntAct/BioGRID) [PMID 26186194, 28514442, 33961781]; XPO7 (IntAct/BioGRID) [PMID 26186194, 28514442, 33961781]; XPOT (BioGRID) [PMID 34709727]; YARS1 (BioGRID) [PMID 34709727]; YES1 (BioGRID) [PMID 34709727]; YTHDF2 (BioGRID) [PMID 34709727]; YTHDF3 (BioGRID) [PMID 34709727]; ZBTB2 (BioGRID) [PMID 33301849]; ZFPL1 (BioGRID) [PMID 34079125]; ZNF598 (BioGRID) [PMID 28685749]; ZRANB1 (BioGRID) [PMID 35944360]; ZW10 (IntAct/BioGRID) [PMID 26186194, 28514442, 33961781].
BSG is in a complex with APH1A (CORUM) [PMID 15890777]; AUP1 (CORUM) [PMID 28411238]; DERL2 (CORUM) [PMID 28411238]; ERLEC1 (CORUM) [PMID 28411238]; ERLIN2 (CORUM) [PMID 28411238]; FAF2 (CORUM) [PMID 28411238]; FAM8A1 (CORUM) [PMID 28411238]; HSP90B1 (CORUM) [PMID 28411238]; HSPA5 (CORUM) [PMID 28411238]; ITGA3 (CORUM) [PMID 9360995]; ITGB1 (CORUM) [PMID 9360995]; NCSTN (CORUM) [PMID 15890777]; OS9 (CORUM) [PMID 28411238]; PSEN1 (CORUM) [PMID 15890777]; PSENEN (CORUM) [PMID 15890777]; SEL1L (CORUM) [PMID 28411238]; SYVN1 (CORUM) [PMID 28411238]; UBE2J1 (CORUM) [PMID 28411238].